Organism: Caenorhabditis elegans
Source: Alliance of Genome Resources disease annotations
Evidence codes: IEA electronic annotation

Associated genes (1):
- pigb-1 (Mannosyltransferase): implicated via orthology, IEA based on GPI10 (Sce)

Disease: sleeping sickness
A trypanosomiasis that results from infection by Trypanosoma brucei and gambiense, which is transmitted by the bite of an infected tsetse fly (Glossina spp). The symptoms include fever, headache, joint pain, itching, confusion, sensory disturbances, poor coordination and sleep disturbances.
Identifier: DOID:10112
Synonyms: African sleeping sickness; African trypanosomiasis; human African trypanosomiasis; Nagana
Parent terms: is a trypanosomiasis
